Therapeutic Target Database, literature-reported target

Drugs by highest clinical status
Investigative: PMID17480064C16 (inhibitor)

Function: Stress-activated serine/threonine-protein kinase involved in cytokines production, endocytosis, cell migration, chromatin remodeling and transcriptional regulation. Following stress, it is phosphorylated and activated by MAP kinase p38-alpha/MAPK14, leading to phosphorylation of substrates. Phosphorylates serine in the peptide sequence, Hyd-X-R-X2-S, where Hyd is a large hydrophobic residue. MAPKAPK2 and MAPKAPK3, share the same function and substrate specificity, but MAPKAPK3 kinase activity and level in protein expression are lower compared to MAPKAPK2. Phosphorylates HSP27/HSPB1, KRT18, KRT20, RCSD1, RPS6KA3, TAB3 and TTP/ZFP36. Mediates phosphorylation of HSP27/HSPB1 in response to stress, leading to dissociate HSP27/HSPB1 from large small heat-shock protein (sHsps) oligomers and impair their chaperone activities and ability to protect against oxidative stress effectively. Involved in inflammatory response by regulating tumor necrosis factor (TNF) and IL6 production post-transcriptionally: acts by phosphorylating AU-rich elements (AREs)-binding proteins, such as TTP/ZFP36, leading to regulate the stability and translation of TNF and IL6 mRNAs. Phosphorylation of TTP/ZFP36, a major post-transcriptional regulator of TNF, promotes its binding to 14-3-3 proteins and reduces its ARE mRNA affinity leading to inhibition of dependent degradation of ARE-containing transcript. Involved in toll-like receptor signaling pathway (TLR) in dendritic cells: required for acute TLR-induced macropinocytosis by phosphorylating and activating RPS6KA3. Also acts as a modulator of Polycomb-mediated repression.
EC number: EC 2.7.11.1
Synonyms: MAPKAPK3
Gene: MAPKAPK3
Target: MAPK-activated protein kinase 3 (MAPKAPK3)
